# NANOG (Nanog homeobox) (part 4 of 6)

Organism: Homo sapiens
Source: GTRD 20.06
Method: at least one ChIP-seq meta-cluster of the factor in the promoter, -1000 to +100 bp from the transcription start site

Bound genes, continued:
ZNF441 SP3 ENSG00000217801 ENSG00000268643 AC243773.2 RERG HECTD2 SEMA5A ELAPOR2 NT5C CARS2 MFSD1 AC026803.2 DNAJC25-GNG10 PSMG1 ZNF585B MALRD1 HCG15 SLU7 PIAS2 RGS7BP PRDM10 DDX60 PMS2P4 TK2
DPY19L2P3 RNU6-951P DNAJA1 ENSG00000178734 EID3 MAPK11 IRF3 ENSG00000225407 MRPL45 ENSG00000196096 AC093843.1 ANKRD36BP2 ULBP1 ENSG00000203804 FANCG CRB3 SDE2 LOC124904695 RGS22 GRIP2 THOC6 KGD4 ENSG00000225885 EEF1E1 EXOC3
PDPR2P PYGM CDKN2AIP FLYWCH2 NUP42 GJC3 JOSD1 SLC25A1 CLDN8 GNMT CASC9 ENDOU MSC-AS1 CCT7 PNN U8 AF213884.3 SLC9A4 GTF2A1 ITPRID1 AC108136.1 CRYGN MTMR6 CCDC60 NUDT11
LINC02098 STK4-DT EMBP1 PUM2 RBSN AC005013.1 LINC01307 KHDRBS2 SLC8A2 CPSF1 MAP10 MIR2052HG SYNJ2BP AL137078.2 ENSG00000197912 PANX1 AC073314.1 MT-TN DDX60L LOC124906712 ENSG00000249515 PDGFC RFX1 RAB8B LOC729732
AP4E1 GHET1 ENSG00000235009 ARHGEF39 NLN CHST2 ENSG00000228036 EMSY-DT ARID5B CD101-AS1 NDUFAF1 WHAMMP4 VWDE LOC124904542 NOL12 COPB2-DT WDR12 ENSG00000244652 ZNF394 MYL6B IRF2-DT MNMIP1 AC090572.3 ACADS NRN1
TYW3 HNRNPA3P8 RWDD3 IGDCC4 GOSR2 RBL1 CCNH ENSG00000211808 RC3H1 NSD2 EIF2AK3-DT AC100791.3 SWAP70 ENSG00000278915 ZIC2 AL139286.2 LINC02029 PLAGL1 POLR2F-AS1 ENSG00000272269 ADD1 CNP COMMD2 LBR PAK1IP1
PSMB9 BRPF1 TMEM179B SLC19A2 IDO1 SUGCT TBC1D22A EGFR FBLN1 RPS6 C2orf68 CSRNP3 IFFO2 GLULP6 ENSG00000270775 RBM12B ROPN1L NDUFC1 METTL14 QRICH1 PTF1A ENSG00000274547 STK32A RTN4 ENSG00000270982
SOX5 ELL FGD4 TACO1 MARCHF6 ENSG00000235060 MUC13 TMEM161A LIN28B FITM2 ACTN4 LINC01508 ADCY3 RBP4 RNU6-1069P ANKS3 GDPGP1 ZNF775-AS1 TRIP11 MAP7 BDKRB1 TEAD2 LRRTM3 THUMPD3 RUMY1
GOLT1A HILPDA-AS1 LHX5 ENSG00000275372 AC023389.1 HERC6 MICOS10-DT RNA5SP101 TSPAN9 MAML1 LOC124900886 MASTL SDF2L1 HAPLN4 ANKRD13C-DT RNA5SP280 ENSG00000224093 DUSP16 ACOXL ENSG00000275613 MTHFD2L RNU7-116P LINC02524 PPT2-EGFL8 SCAT2
HSD17B6 INTS9 EIF4A2 EXOC1 U95743.1 PDF NAV3 ALG12 APLN UBE2G2 MIR4999 JAGN1 AC005540.1 ENSG00000277563 SEC61A2 PUS10 AIRN AL445309.1 UBASH3B ENSG00000141979 NSUN4 ICA1 PPP1R11 PISD ENSG00000254233
AC090826.2 SLC29A3 ENSG00000256100 AASDHPPT MUC3A IRX3 NME6 ZNF175 ZMYM2 AL355581.1 GADD45A SPATA12 CCDC77 PIGH IAH1 FOXF2 NUDT7 IL17RB SELENOO SLCO1B3 PRORP CWF19L2 AC243585.2 GNB1 UBXN7
HLA-DPB1 ENSG00000254297 NR2E1 ENSG00000271430 ENSG00000266904 ADGB TTLL12 ARHGAP19 SH2B1 LDLRAD3 RUVBL2 DDX55 C1orf53 TFDP1 WNT1 SLC1A5 RNU7-1 AC022784.3 BFSP2 CDC25C AC084882.1 DMKN DUT TSLIG2 RNU4-67P
FERMT2 NDUFA11 TRIM41 DHODH NOG NSFL1C SLN DDIT3 DLST AP001453.2 WHRN CPNE5 IGF1 ENSG00000277288 SNAP23 SPATA6L PPOX FBXL8 TCAM1P MTM1 POLR3K ENSG00000242552 OSBP POGLUT1 RN7SL635P
ASAP1 MIR1289-1 AL158801.3 GNB1-DT KIAA0753 GARRE1 ZNF565 GPAM AC133550.3 AL132642.1 ARHGDIA ENSG00000260469 MIB2 ENSG00000223791 RNA5SP146 MIR449C HROB NDUFA9 CHEK1 Z97353.2 SLC38A9 ZNF691-DT BEST3 RAB3GAP1 RNASE11
ANKRD16 ENSG00000271784 AC005520.5 AC135048.3 LPIN1 ARHGAP6 ACSF2 AL645608.1 PPAT SHBG RN7SL181P PPCDC RBM45 MAN1B1 PLAGL2 ENSG00000273049 CDC42EP4 ENSG00000254678 CEP83-DT HECTD3 USF2 PDXDC2P LMO7 ENSG00000221990 AGFG2
SERTAD2 PPIL2 ANP32A STYX MIR3154 KDM4C TNFRSF12A GK5 ENSG00000279056 ABCA5 GLB1 NFYB FBXO16 ZNF589 ROBO3 NUS1 ZBTB7C MRTO4 GLRB SNRNP70 DNASE1L1 ENSG00000233058 SMOC1 AC008667.3 NUTF2
FANCD2 KANTR RNY3P16 FAM74A3 ENSG00000249152 TAS1R1 LOC101927089 LRCH4 KLKB1 CCT2 PTPRD PIERCE1 MSH6 MEIS1 ADSL OSBPL5 AL354707.1 WNT8B FKBP5 CALHM2 MIR567 GTF2A1-AS1 DUSP23 ZNF710 SLC30A6
LINC02723 ENSG00000253549 AC026688.2 PRRT3 LINC00540 AIFM2 ENSG00000279490 SPTBN1 AL353150.1 EBF1 ENSG00000225914 QDPR LOC124903629 RPL5P8 TNFRSF21 ENSG00000243479 LINC02633 ZC3H15 ERCC6 ABO NCLN FLJ46284 EXT1 ENSG00000269859 ATPAF2
EEA1 LTN1 ENSG00000272741 PCSK6 MAP2K7 RSRP1 SDK2 DRG1 MUSTN1 ENSG00000152926 LOC122455340 ENSG00000268889 LINC01285 CRYBB2P1 EFTUD2 RNU6-628P SACK1B AL139035.1 C8orf76 ENSG00000283224 PHF20L1 CITED1 MAML2 IL5 CCER1
AC117394.2 PREX1 TCN2 ZNF423 ENOSF1 LINC00941 AC011815.1 PXK ENSG00000233529 B4GALT3 GOT2 FOXO4 ZNF521 CD320 ENSG00000272822 SOX15 RN7SL58P AC092431.1 COPS5 ENSG00000280156 PPIL6 HOXB2 ENSG00000243491 ENSG00000279976 BAZ2A
CTU2 DMTF1-AS1 TENT4B ENSG00000250357 SPHK2 TAMALIN RAB10 ESCO1 RNF187 ENSG00000259641 RHOC PRSS22 TCIM GTF3C2-AS2 ARHGEF26-AS1 ENSG00000263020 ENSG00000263312 NXPH1 RPL12P25 AC105137.2 CCNB1IP1 MNAT1 RNF115 ENSG00000224786 ENSG00000256098
MMP11 SACK1D TUT1 RPS2 SOD3 AC010273.2 LINC00581 MEIS3 ZCCHC4 AL138760.1 MTNAP1 TTC23 RCN2 STOX1 MIR30A UBE2C SMPD4BP ENSG00000251131 ENSG00000258446 RNA5SP75 KANK2 ENSG00000267261 TEX52 ENSG00000227492 COQ6
TARBP1 ZFAS1 SLC39A1 ITM2C NEIL1 CGN DHTKD1 H3C4 IQSEC3P2 RND3 LATS1 UNC93A USP30 XKRX CFL1 ZNF24 LMBR1L NEURL2 HMGB1 LOC400622 CAP1 SNORA74A LOC124900555 ENSG00000251322 LSM3
MTCH1 CDK2 SESN3 HOXA4 AC004825.2 HEG1 MIR4488 GPBP1L1 FIG4 EML3 RPL7AP35 ENSG00000272172 STMN1 CDCA5 ESPN TNFRSF10B-AS1 AL158835.2 TMEM101 ATF6B LRRTM4-AS1 TGFBR2 LINC03065 QTRT2 AC018553.1 ADD3-AS1
GTF2H2C ENSG00000225880 RAP1A SPC25 ATXN7L1 GPBAR1 LOC124900476 MGA RHPN1 ZNF286A HMCES LINC01569 TUBA4B NREP DAXX STARD3NL INTS10 PHC1 DOCK4 OXTR DDX21 PIWIL4 ENSG00000280303 NOL4 XRCC1
EFNA5 ZNF629 AL158152.2 AC005225.2 TRIM6 TLCD3B HABP4 RN7SL132P ENSG00000267375 DOK5 MTMR12 RAE1 XNDC1N TRIM32 SOX14 ARRDC1 AL449266.1 ENSG00000273654 ABCD3 ZNF697 ENSG00000260729 PGAP1 ENSG00000204529 UGT1A6 ENSG00000256276
AL359710.1 ENSG00000260641 PRKAR2A-AS1 CYB561 LOC105369515 KLHL27 ENSG00000272274 DFFA ANKRD27 PBRM1 ZNF114 AC108482.1 AL049612.1 AXIN2 R3HDM1 AC005394.1 ALDH6A1 C6orf52 N4BP1 DYNLT2B ZNF418 PLAUR AC016876.3 AL049597.2 AC109471.1
WDR38 EVX1-AS AC108134.3 PRKD2 ERCC8 RPN1 VNN3P LLGL2 ENSG00000244167 CLVS2 SH3BP4 MAX COG8 KNTC1 PTCD1 IPO4 NHLRC1 CLASP1 SLC60A1 SLC25A5-AS1 TGS1 BBS4 AL391704.1 ZNF652-AS1 ALS2
DDRGK1 ZSCAN2 EPC2 ENSG00000258728 SEH1L CASC23 CLPX POLD1 ENTPD1 MT-TC FHL1 AC018607.1 HLA-DOA NGFR TBX2 EPN3 RPPH1 VOPP1 ABHD14A TRMT13 ARHGAP8 MED18 RNF43 TSC22D4 ENSG00000274760
LEMD1-AS1 ENSG00000234509 CHST13 CFAP70 AC012668.2 SNHG20 PPP2R5B SEZ6L SARS2 MELTF INSIG1 JPT2 PRNP IGHMBP2 PAK1 ENSG00000144455 MIR6068 DSCAML1 IL1A ZBTB16 UBAP2 TMCC1 PDGFRB PFN4 GPC5-AS1
PRSS27 ALG6 ENSG00000242162 RAET1K AP1M2 PTOV1 EPHB6 GTF2E2 MAF1 DICER1-AS1 H3C12 PMPCB ITGB7 HACD3 MIR7845 GSDMA TMEM43 ACD NIPA2 UTP6 VLDLR-AS1 PSMC4 KLK2 ENSG00000245552 LOC124900270
EXOC6B TMEM50A SSR2 RN7SKP122 HESX1 NPY1R TTC41P RABGAP1L-DT AC073050.1 RPE AC026470.2 LHX1 GUCY1A2 RNU6-2 CENPT MTUS1 ENSG00000269749 ZNF487 ENSG00000250634 PTCH2 RAB8A ACSM3 SLC50A1 LOC124907890 CXCL8
HAGH HEPH D21S2088E LINC03126 IFNGR1 ATP6V0D1-DT ENSG00000251605 CCDC124 NLE1 VSTM2L PSMD6 FOXJ3 PDE11A AC079305.3 BTBD3 STC1 AC005537.1 CYP4B1 PCDH9-AS1 RRM2 MECP2 PIP4P2 ENSG00000260742 KDM6A ID4
ENSG00000261439 MIR670 PTER KCTD21 ENSG00000251450 OR51C4P RPL19P14 AP002478.2 MAP3K9 P4HA3 PSMB7 AC007405.2 ENSG00000232073 CAPNS1 ZNF587B ENSG00000274702 LOC105375589 IFT70A AC010487.3 KIAA1958 AC010976.1 ENSG00000260219 RIOX1 BMI1 NF2
ALK LRRC4B ILF2 STX3 KCTD1 INTS6-AS1 RNVU1-14 TMEM35A AC007463.1 DDO LOC101929538 H1-10 BRINP2 FRMD4B PCDH10-DT ENSG00000273596 SPRYD3 ZFR HIST1H3B DSC2 BRD8 AGBL1 UBXN6 TJAP1 ENSG00000250061
LOC100128770 RBMS1 MMRN2 BCL3 CFAP52 THSD7A ATG13 TRMO LATS2 CEP192 AL135878.1 ZBED11 MT-TQ VIRMA NKILA ATP6V1FP2 AC073071.1 MIR3190 ELP6 ADIPOR2 ZSWIM8 RNU6ATAC37P SNRNP35 ARL5C FICD
PPWD1 ORAI2 AC021549.1 DCLRE1B MED19 NDUFAF5 ENSG00000176124 ZNF268 MAL2 ENSG00000224149 AC010223.1 ZNF250 C1RL TMEM125 MRPS16 PTPRN2 TFE3 ABCA3 MDFIC AC114489.1 SGSM2 RBM41 ZNF429 DENND2C OSGEPL1-AS1
GRHL3 BCL11B ZSCAN26 ATP1B2 ENSG00000248993 AC013436.1 MRI1 CHCHD2 RSPRY1 RBM25 UFD1-AS1 GOLGA4-AS1 ITGB4 RIMS1 DHH-AS1 PCDH1 RPL36A-HNRNPH2 EPHA4 CDS2 TARID DOK4 CYB5R4 TNS4 SNORD42B PPM1A
CDK5RAP1 ADRA1A RRN3P1 PGK2 ITGB6 PRR4 GCHFR PDCL3 EMC3 MYH10 HLTF AC097724.1 RNASEL ENSG00000226954 ENSG00000224758 KCND2 CCDC13 GPC4 NUP93-DT CORO2B ENSG00000266304 CLTA TRAK1 SRGAP3 AC004080.2
MIR4487 RNU6-8 AP3M2 RPH3AL U7 SLFN12L RBBP8NL ENSG00000258539 AL136295.7 DDX31 DNAAF8 AL157392.3 EIF4E1B PTK7 SPC24 AC104564.2 MEX3B MBOAT1 SDC2 GDE1 FREM2 FOXL2NB AC000035.1 RPLP2 MIR301A
RNF170 PRKCZ MAP2K5 ENSG00000279742 ENSG00000260352 TBC1D14 HAND2 ENSG00000223039 SCARNA3 ENSG00000226355 AL390294.1 SPEF1 PRR35 ENSG00000240777 SNORD121B COQ8A QKI SALRNA3 CSGALNACT1 RSAD1 DEGS2 RNU1-32P ENSG00000230866 ENSG00000206828 CHTOP
ACP5 SUGP2 COQ7 CCDC57 OAZ2 RPL23AP61 CREB1 NPHP3-ACAD11 AC005332.1 MIR4638 BCL2L2 RAB30 ENSG00000133961 CYP26C1 MIR302CHG MAP2K4 UBB LINC02884 NARS2 AL109614.1 IQCH-AS1 H4C11 RNF146 SH3GL3 SCD
PSME2P3 ENSA PCNA MTRF1L RUFY3 MSANTD2 ZNF282 RNU6-1160P GABBR1 ITGB1 PARAIL ZFHX2 MEF2C BIN1 HSPA1A RBM8A ALDH7A1 ENSG00000243193 LRRCC1 ENSG00000233850 GGA1 RNA5SP495 ERICH1 KBTBD6-DT FOXP1
TCEA1 NR4A2 STK33 HSPBAP1 ENSG00000278893 DIS3L-AS1 DUSP4 ENSG00000283321 MGLL BTBD7 CNTLN ANKMY2 CNTNAP5 HOMER3 AC125494.1 PKN2 ADCY10P1 HES6 C2orf15 ENSG00000277108 FUOM SCAND3 MFAP1 SLC6A1 PIGL
ANG LMO4 HCFC2 PRDM13 ENSG00000213877 ATP8A1 PITPNA LDLRAD4 EI24 FLACC1 ARMC7 WDR17 TTC7B-AS1 KCNA1 OMA1 DCLK1 FCRL3-AS1 RTN4RL2 SPINT1-AS1 GOT2P5 EGF RBM3 FLNB-AS1 ENSG00000203497 PLP1
AGPAT3 DEUP1 PCP4L1 TFRC PLLP DDX46 HBEGF AMOTL1 SLC25A20 TMEM51-AS2 PFDN4P1 AC008667.4 PAQR8 TRIM4 NXF1 COX11 FMC1-LUC7L2 ENSG00000169093 MIR208A TMEM74 MYORG RPL9 PLXNA2 AP4S1 ARHGAP33
ENSG00000213036 AC004839.2 TFEC CPNE4 ZBTB4 CEP57 ZNF277 AC008060.2 TMPRSS7 PRAG1 PPP6R2 H3P9 NECAP1 C1orf35 CPEB2-DT GTSE1 RPS6KB2 ENSG00000279653 ANGEL1 DBN1 ENSG00000270619 DNAJC3-DT MAP3K13 TMEM33 CARS1
ISOC2 ENSG00000198948 TNRC6C-AS1 WDR90 LCA5 AC006511.4 ENSG00000183929 ISY1 ENSG00000171570 CLDN16 MT-TE PLEKHA3 POU6F2 ENSG00000229358 AC243547.2 ENSG00000259164 POLR2B EFCAB6 MNX1 TRAF3IP2-AS1 ACSL1 SELENOI NME3 XK BCL10
RNF121 ENSG00000250519 NDUFS7 ENSG00000259132 RAPGEF5 SWSAP1 C11orf24 ALDH2 ENY2 SEC31A MIATNB THUMPD1 DHX36 FBXO30 MSI2 C11orf65 KLHL5 ZNF607 ZNF580 C11orf87 PRMT2 CD40 MIR601 DYM KIF18B
ARID4B KRT18P55 TPGS2 LYSMD3 IL1RAPL1 MTCO1P38 LHX6 MFN1 CDKL3 SNORC LOC105378798 FMR1-AS1 LRAT ENSG00000235411 TNFRSF9 FAM111A CRMP1 PDXP PPM1B NEK9 MYOCD-AS1 TNC WDFY3 ENSG00000231841 KLHL7
ZNF664 SUGT1P4-STRA6LP ENSG00000196826 LOC105371430 SAMD12 ALDOA ENSG00000269533 ENSG00000255790 CCDC163 ENSG00000280132 SEPTIN7P9 CYB5R5 RAPGEF1 PRKCZ-DT MARCHF8 ZNF503-AS2 KIFC2 ENSG00000120709 KLK8 ZC2HC1A GHRHR TCF4 ZNF639 GRK2 AL031848.2
LEMD3 FRMD6 ENSG00000237753 RNU6-263P DNAJC12 TFPI RPLP0 MSL1 ZNF775 TOMM40L CHMP1A MED9 CPED1 HSPB1 ENSG00000232599 PABIR1 DNAJC22 KAZALD1 ENSG00000253688 SUSD6 CREB3L2-AS1 CASTOR3P NLRC5 ENSG00000237669 DUS2
ERMAP PTPN9 FAM91A1 ZNF273 MMP20 ZBBX LIMS2 FAM222A-AS1 GPR158-AS1 AL592430.2 AL589990.1 CENPO KIF22 SHMT2 COG1 AL135905.1 AKT2 PPAN EMG1-1 DDX18 SMYD5 ENSG00000226819 DNAJB9 ENSG00000260493 AQP3
TRIM71 GLUD1P2 ACP2 GPRC5A RFTN1 NOM1 WNK3 FSCN1 ENSG00000237892 CFAP95 MICOS10 TMEM91 MTLN MRPL52 LLPH-DT AC016773.1 PRMT8 AL392046.1 PQBP1 GTF3A CDK11A KLRG2 RNU6ATAC14P AL162171.1 SLC25A6
TRAV8-3 LOC101927702 MED12 MROH8 AL392083.1 APCDD1L-DT TMEM105 AC105271.1 GVQW3 IGF1R CITED4 RORB AC087752.3 MIR933 PEBP4 SPARC LOC105372430 CR2 ENSG00000256206 ATRX ENSG00000256637 LOC102723831 AL353612.1 CSMD2-AS1 CPAP
SLC20A1 PPP1R9A GAREM1 ZMYND11 HNRNPUL2 FAM86EP LZTFL1 TRAPPC6A DAB2 MMP17 ENSG00000282381 NXT2 RAPGEF3 AC027288.1 GMPR2 ZBTB34 ENSG00000139323 SYCP2 CCNI GNAL KIAA2013 MRE11 ENSG00000279881 RP9 PALM2AKAP2
B9D1 ENSG00000267737 LOC100130268 MCF2 FAM13A MTF1 UNC5A MED26 MBL1P PRPF40B BICDL1 ATP1A1-AS1 PPP6R3 GPR4 ERCC5 FBXL19 ZBTB6 PTPRE RFXAP ACTA1 ENSG00000261884 VAX2 TMEM143 MTRF1 NDUFB6
ZNF189 CHRNA9 ENSG00000279613 MILIP CRACR2B ADGRA2 ENSG00000250299 ENSG00000223635 UAP1 RNFT2 HEY2 THAP6 MMP2 ABHD4 PVT1 SLC39A10 LINC00609 ENSG00000239569 WWC1 PHKB MIR7157 SLC35B2 CALCB LY75 RBPMS2
SLC33A1 KRT8 BAG5 SLFN12 TMA16 UBE2V1P4 DAGLB ENSG00000227028 ENTREP3 Z83851.1 UBE2I RNU1-75P ENSG00000215483 DUSP15 PRELID3B ZBTB7A CLN8-AS1 ZSCAN21 C5orf47 MIR130AHG SRSF11 RNA5SP190 WRNIP1 THRAP3 SETDB1
RPL22 ENSG00000258101 ENSG00000224579 AP5Z1 SNX3 AL162386.2 LOC100996660 IFNA11P SEC14L5 KRT18P24 CLCN2 AL050403.2 DGUOK RNU6-826P AC245014.3 ENSG00000272438 C4orf46 TAF1A-AS1 C16orf46 EPS8L1 TUFT1 ATIC ENSG00000232873 KLK13 ETFDH
PDE6D LOC124901449 GPKOW SHROOM4 H3P1 VWA5A BBS9 ENSG00000225422 TRIM47 PCDHAC1 KCNK2 ZNF407-AS1 TATDN2 MT-ND1 SLC35D3 TLL1 CD4 RNA5SP207 HECTD4 ENSG00000224490 CCDC162P COA3 PAXIP1 GAPVD1 AC019349.1
C1orf21-DT NSA2 NPTX2 C8orf48 DCXR-DT ENSG00000204422 HLTF-AS1 MYO1B ADCY4 CELSR1 AC011495.3 ENSG00000266202 MIS18BP1 PBX2 CUZD1 ZNF776 H2AZ2 AC008608.2 ZSWIM4 ADAM9 C15orf61 SLC14A1 TAF1 CNOT6L C7orf25
AC092944.1 ENSG00000258107 FANCA ZNF300 METTL14-DT ADAM22 LINC02288 AC012574.1 SRRM1 DNAJC7 CLN3 GLB1L2 ACVR2B-AS1 FBLIM1 SRRM2 MFSD12 MZB1 GCSH TMEM63C CRLF1 ENSG00000282527 ALDH9A1 FEN1 CD27-AS1 PRMT7
WNT5A AC118553.1 CACUL1 ARPC1B HS6ST2 AC023137.1 MBOAT7 LINC01391 AL158055.1 AC116312.1 CHCHD7 FEM1A AC072062.1 ENSG00000228044 ENSG00000264488 UVSSA DHRS1 SERPINI1 MIPEPP3 LRP4-AS1 LINC02154 ENSG00000275905 ESRRG EVA1A RAB34
AC009163.7 ASTN2 ATP10A ENSG00000259316 AC091730.1 ENSG00000249686 FBXL7 SRPRB DNPEP-AS1 ENSG00000243440 NDUFV2-AS1 RELB TMEM51-AS1 NEURL4 MIR5588 BLNK EEFSEC LINC02671 CLPTM1L AC007950.2 AC008443.4 VPS45 ETS1-AS1 APPL2 OLFML2B
CHCHD10 AFG2B ENSG00000233492 SPAG4 EFHC1 ZFYVE21 SEC23A TRIM8 ENSG00000214439 LIPE RP9P DMC1 KDM5D PKD2L2 TMEM25 ENSG00000276089 ANKRD19P RIPPLY2 AC015849.2 ASTE1 TRAPPC5 OSBPL9 ILF3 FZD2 ENSG00000235020
ENSG00000254286 ATF7 TMPRSS13 SPATA2 BHLHE22 A2M-AS1 FSBP USP2 WDR45 SELENOK NOXA1 DUSP19 SLC35A2 AHSA2P NETO2 NDUFAF7 ZNF77 PLPPR5-AS1 PPIL3 GPSM3 MED31 AC091212.1 ZMYM6 SLC9D1 TBC1D32
YEATS2 GINS3 ENSG00000260338 ANKRD18B EEF1A1 ATP5MF TBL1XR1 ARHGEF38 SSX2IP LINC02525 DBF4B WDR59 LINC02749 ENSG00000213872 LHFPL4 SH3YL1 DDX47 ZNF892 SLC25A16 MEIG1 DDX23 ASNSD1 HBS1L ENSG00000281348 CCT6B
ADGB-DT FRMD4A NALF2 ABHD13 NAP1L1 CPS1 ARHGEF25 SLC4A10 DYRK1A AK2 PLOD2 BIVM SMO C19orf25 REL KIAA1191P2 YOD1 MND1 UPP1 AC025287.2 PLSCR1 RSL1D1 MRPL12 PTGFRN RSL24D1
EXOC4 C1orf198 ESYT1 ACTR1A CPNE8 AC044798.2 EIF2A MAPKAP1 PPP1R35 UBE4B RTN4RL1 SPPL3 SYNE1 GTF2A2 UMODL1 TECPR1 SORCS1 RNU1-1 KCNQ3 MORN1 ENSG00000251604 RYR2 ALG10 NR1D2 ENSG00000279972
NAA50 MT-TM ENSG00000228624 TTC36-AS1 DAPP1 AC084866.2 ARPP19 SCAPER RMDN2 SLC26A2 NGDN ATG4B JMJD4 HPCAL1 ATP8B1-AS1 ENSG00000204685 AC022201.2 ENSG00000273297 TTC14 PABPC5 SKP1 MRO TBCA RNF212 AC009126.1
RNF38 HSPA5-DT ESRG ACTL6B EXOSC9 OPCML MINDY3 CCDC28B RBM12B-DT ENSG00000272894 GSTA9P ARHGEF7 LPAR4 S100A4 RELL1 TMEM132B ENSG00000273189 MICAL2 GNAS TRAF7 ABCC4 SAMMSON CNOT4 RNU7-27P SEC24D
TSR3 MAPK13 WNT10A LIPG SPRYD4 PIK3C2A HIRA SLC25A51 TSPYL2 GSTM2 IDH3A ZNF324B POLQ AC104063.1 ZNHIT6 ANKRD13A SNX15 PXDN PUS7 ENSG00000237004 PPP3CB CH25H RIT1 SNORD116-1 GLRA1
UBXN8 HTATIP2 CCNDBP1 ENSG00000271443 SH2D6 CHAF1A KCTD8 GAN CYP27A1 TTC23L GABRB1 CATSPERE LINC00485 ALG14 HSPBP1 ITGA7 MISFA AL161757.5 ARPC5 AC096745.2 ALYREF PRDM5 ENSG00000259577 HTR1B NSUN6
MIR4437 SHC4 AC068389.2 KANSL1-AS1 TCEA2 ENSG00000258790 NRDC PDCD2 ENSG00000248127 SPA17 BRF2 RAD51AP2 CCDC142 PDE2A-AS1 MTARC2 LINC00632 RBMS2 HES4 STRIT1 ENSG00000267146 AC092143.2 PCDHAC2 ARVCF MIR938 AC105345.1
LOC124901405 TUT4 ANO1 AC068831.6 ZNF655 MEX3D VPS39 ASCL1 LINC01844 ATOSA ENSG00000237517 DAO CXXC5 AC002310.4 MAGEB4 PCSK4 AC027343.1 AC010271.2 NUP62CL C18orf15 BRMS1L ENSG00000227813 NHLRC2 AC018953.1 TMEM82
DDX49 HSCB EPM2A-DT MB21D2 ENSG00000226864 TOR1AIP1 CHMP4B FBXO15 ANKAR P3H2-AS1 HOXD11 ANP32E NOP2 TNIP1 KDM1A ENSG00000235926 B3GALNT1 LRRC9 SS18 RN7SL525P KCNH6 MRPL38 LINC02236 NRXN3 WWP1
ARF4 PLOD1 PTPRD-DT DIDO1 GALNT8 HOXB-AS3 ENSG00000254811 ENSG00000280317 ENSG00000280212 PTBP1 SPG11 HS3ST5 CAPZA2 SPSB3 TEKT3 AL161756.1 USP13 SLC29A1 ZNF891 GTF3C4 HPF1 ENSG00000276418 LOC124907725 CYBA FSTL5
MSH2 MYDGF PACSIN3 SLC25A42 ARHGAP10 SLC35E1 HOXB8 ENSG00000241592 AC020551.1 UBE2O LOC107986281 LAPTM4A ZNF334 PCDHGC4 ELK1 TAT-AS1 ENSG00000283625 TBC1D5 ZNF195 ENSG00000241572 ENSG00000224825 TXNRD1-AS1 ACSL6-AS1 FOXD2 SNAI1
PNISR CTH UQCR11 SEPTIN11 NXPH4 LINC01988 RUSF1 SRRD FHL2 AC005696.2 PADI1 CLDN5 ENSG00000215447 ZKSCAN4 NBEAL1 ARSJ AL050402.1 ENSG00000267140 RNY1 SNRK TNFSF13B RAB3IP TXNDC12 IGF2BP1 NEURL3
B3GAT3 ENSG00000251537 VHRT MTCH2 DMGDH NME1 LPGAT1-AS1 OIP5 FASTKD1 IRX5 BLTP2 AC006249.1 ENO3 CLEC7A CRYZL1 PTPRG-AS1 SPECC1 RAB3C LINC00690 OR9G1 POLR3C ZNF57 RPS20P28 FAM111A-DT ENSG00000278020
ZNF792 SOX9-AS1 TMCO1 DNAJB5-DT MCAM SPINT1 FBXL17 SNORD55 H3C9P ENSG00000259579 FAM135A ARFGAP2 E2F6 CCDC80 MED29 RABL6 ZNF496 ENSG00000233483 CMTR2 ZNRF2 DIAPH1-AS1 HMGCR HAVCR1 DPP4 TMCC1-DT
RAB4A-AS1 ENSG00000280367 MOB4 WNT5B SAMD11 IGSF11 YKT6 TMEM272 ENSG00000260007 AL118558.3 CCDC88A YIPF3 RN7SKP276 ENSG00000241383 NOLC1 ENSG00000254906 AC103808.5 CXXC5-AS1 C20orf203 SPRY2 CKAP2L SHC3 SEZ6 MADCAM1 AKIRIN2
ENSG00000281162 C11orf96 RNU7-123P DENND2B AP006219.1 SPATA24 WT1-AS SYT5 AAAS FAM81A EZH2 WRAP73 ENSG00000197445 METTL4 ACOT12 PLXDC1 AC011468.5 SYBU PER1 GXYLT2 AC006460.1 SLC39A14 NTRK3 LINC00974 ROBO4
SETD1B RNF180 KRTCAP3 HEY2-AS1 PRH1-PRR4 GEMIN2 PTENP1-AS PRKAG2 PLEKHA8P1 LIX1L ATAT1 ARL2BP AL391069.3 AC092535.4 KITLG SLC35G1 LRIT3 NFKB1 FAIM UNC5B ZNF528-AS1 CDH13-AS2 LOC124900316 DHX32 OGDH
HS6ST1 OGA DTNA RNU6-433P REXO5 ANO4 GCFC2 CTPS1 MGAT4B FOCAD-AS1 ZNF501 LINC02403 ZNF516 NCAPH CFDP1 ZFR2 ENSG00000258677 ENSG00000257839 ENSG00000226510 KCNN2 INPP5A PTTG1 COPB1 ARHGEF33 AKAP10
AC093702.1 DMAP1 SNHG21 AC004594.1 NEBL UFL1 ENSG00000265888 SIRT1 AC006058.3 ABHD12B ATP6AP1 FDXR H2BC17 ENSG00000251508 MIR548J ENSG00000258658 GGA3 AP1AR TPR EDEM2 TPM4 ENSG00000203761 KLRF2 DPM3 GPR199P
NOTO WDR83 TVP23C-CDRT4 GEMIN7 C8orf82 AC104640.1 FOXL1 ENSG00000267228 ATP5F1A TUSC2 AC133919.1 NCAPH2 ENSG00000228695 HSD17B1-AS1 SAXO6 DCAF4 RAN LDHA ENSG00000225981 GALK2 SPTB PMS1 DYNC1I1 MAPKAPK5-AS1 ENSG00000227817
BATF3 AC118755.2 DNAJB4 ENSG00000170919 FO704657.1 PICART1 ENSG00000258404 LINC02289 TIAL1 ADAMTSL1 AC055717.2 DIAPH3 METTL3 ZNF738 PDIA4 GRIPAP1 C10orf88B CRYZ TCAF1 MYLK GMPPB MPV17L CASC3 ENSG00000257545 GPR19
ENSG00000235189 THRB ENSG00000182621 WDR35 GNS SGSH MRPL16 PNPLA8 SLC7A6OS SFXN4 MGAT5B ZBTB17 AKAP19 ZNF239 CLCNKB SENP3 MT-ND2 TMEM88 CASK TMEM170B LINC01607 OTOR KHDC4 KCNQ1-AS1 DIP2A
RPRM AC092138.2 RASSF4 CFL1P1 APPBP2 CDH5 ZNF764 CCT8 QNG1 AC084706.1 CABP4 IPO11 COL11A2 TUBB4B DUSP2 ENSG00000228432 PRDX1 PAX3 SMIM30 MPPE1 ARFGAP3 GNGT2 STT3A SPATA18 THEM4
AC073912.2 ARHGAP29-AS1 CLDN11 DECR2 AC127024.4 SCARNA17 ADA2 ENSG00000228327 DDB1 HDAC7 TRA2B VDAC1 PSMD10P3 SNORA14B ARHGAP25 CSRP2 LOC105370670 ZNF43 ZNF428 TAF7 MRPS31P5 PDIA5 LAMP1 MIR372 MAP2K6
CALR KCNJ6 SPRED1 ZNF511 ZNF852 CACNA2D3 INTS3 ZNF143 ETV4 LINC01082 NUDT16L1 SUGT1-DT UGT2B11 CNIH3-AS2 PDE4D-AS1 ENSG00000268744 SEMA3A ENSG00000258633 HNRNPUL2-BSCL2 MED27 LINC01846 LOC107985792 ENSG00000261348 MAT1A ENSG00000249244
PSD2 ENSG00000272772 NADK LRRC40 IPO8 COX5A VBP1 COMMD3-BMI1 HELQ CCDC62 AC134772.1 EMC4 RIN1 ACTR2 ENSG00000235944 PTPMT1 MRPL28 AP001267.4 AAK1 ETFRF1 COL1A1 PRKG1-AS1 SCAP GAL3ST4 MCPH1
TRIM35 TMEM117 ENSG00000261459 RNU4-71P ASB7 LCIIAR ACVR1B C2orf42 PCBP2-OT1 PRUNE2 ENSG00000225969 AP003419.2 B3GAT2 MRPL17 PHACTR2 ANKRD52 LRP8 RBMXL1 AC245014.1 ENSG00000236354 ENSG00000236352 ARHGAP11A PTPN13 PLTP USB1
AIDA ZNF703 ITGB3 AARSD1 MIR4470 CLIP1 ENSG00000254479 RNU6-444P FGL1 GON7 FLJ16779 LYPLAL1-DT IBA57 CLCC1 RDH11 NONO DERL1 LINC00652 CAMK2G ZBTB35 IER3 TESK2 ENSG00000233806 GNL3L FAM89B
MIR200CHG ENSG00000262302 ENSG00000258691 XRN1 MTX3 MAGEB1 CRHR2 ENSG00000258636 FOXN3 TRIM65 RNU7-35P ANKS6 GRSF1 ZDHHC7 SLC71A1 AL590068.1 CPT2 ARL1 NDUFAF8 RPL17 ENSG00000246877 TGFB2 ENSG00000228065 MANEAL EDC3
COA5 PKP1 ENSG00000232059 NUP37 PPP1R2 IGSF9B CDK2AP2 URM1 LINC03009 AC015878.2 ENSG00000232879 LINC00323 PHLPP1 CALCOCO1 PNRC2 AL138762.1 SCG5-AS1 LONP2 CCDC40 SCYL3 BHLHE22-AS1 ADAMTS18 TIAM1 PRRT4 CPSF6
NANS PPP1R14B AC132872.2 LHX4 OCIAD2 SLC6A6 MIR5787 HMX3 EIF3I STAT6 DDX3X OGN CLDN6 CTSC ARID1B EMG1 DLX6 CTNND1 CAPN7 COX16 ENSG00000219993 TTL SAP30BP PATZ1 ISG20
GJC1 H2AZ2-DT AC008875.1 UPF1 CACNG5 SF3A1 LOC124901020 LINC01322 TAF6 BCLAF1 RPP40 SUN3 CHCHD4 LINC02361 RTEL1-TNFRSF6B MSRB3 ENSG00000274605 MIR153-1 FNDC5 AC016257.1 ADAMTS15 MCEE RAB6A MIGA1 FBXO47
TMEM65 OSBPL3 GPR156 MAML3 SYS1-DBNDD2 WDR55 PACC1 RPL19P3 PDPN ENSG00000276664 ENSG00000261431 SND1 ENSG00000250914 FANCM ENSG00000277142 SCAF11 ACOT8 SEMA3E IL19 ENSG00000278683 ENSG00000236504 OPN3 LOC101929566 RANBP1 GPR150
ENSG00000228293 IPO9-AS1 CYP27B1 GJB3 RN7SKP175 ZBED5-AS1 POLG2 FAM78A FADD CMTM6 NUDT13 GLI3 AC026124.2 SNORD95 H2AC15 KPNB1 MFSD6L TMEM255B LINC01728 STC2 CORO6 SLC1A3 PLEKHG3 RIPK3 TTI1
AC131094.1 GNAO1-DT HNRNPF ZNF566 AC104123.1 SYCP2L DNAAF11 RMDN1 ENSG00000275069 RMRP DHX38 GRID1 KIAA0319L OPTN LRP6 ENSG00000252139 H2AX BBS10 RNVU1-28 NDUFB4 MICU3 TRCR1 LOC124904975 IMP4 MSC
SALL2 CHAF1B ENSG00000279781 ZNF543 HNRNPM ENSG00000235278 ACAA2 MCAT APIP AC012506.2 PC SNX12 AC005920.1 SRD5A3 KIFC3 TRIM31-AS1 MICB LOC124902108 RPL18AP9 CHML PPP1R3E ZSWIM5 TRAPPC13 EIF2AK3 AL133387.2
DCTN3 AL023806.1 LPCAT3 ENSG00000231827 DNAJB11 EIF4E3 CCDC186 TENT5C-DT INTU LRMDA RIMOC1 ST3GAL5 TNFRSF1A ASXL3 MIR1273C LOC124900414 CTDNEP1 LCP2 ENSG00000230604 ENSG00000265257 SNORA24B EVX2 BCS1L DCHS1 CCDC50
ENSG00000236146 FBXO3 STAT5B ZNF397 ENSG00000259053 ENSG00000257935 MCM10 KSR1 H2AC12 SLC2A4 AL121985.1 SCN5A TTF1 MICA C12orf57 KCTD9 CCT6A FKBP3 TMEM18-DT FCHO1 RPL24 U2AF1L4 AGR2 ENSG00000226229 RAMAC
IFT52 MOCOS ENSG00000238279 MIR3926-2 LINC00933 SLC10A7 INSIG1-DT TPD52L1 ADRM1 CTNNA3 PPP1R15B AL138831.1 ENSG00000265451 NCBP2 MRPS6 SEPTIN7P13 PIP4K2B ZNF76 ENSG00000229666 PCDHA8 NUTM1 AC024909.1 KCNH5 SMAD3-AS1 LSM11
TBL3 SLC37A3 HEY1 PSMA5 MTND1P15 AL392172.1 GIRGL RNF144B ANO9 SMYD3 AC099684.3 MTFP1 DAPK2 RHOV DENND4A RWDD1 AC007686.2 JMJD6 ZFP91 ENSG00000248101 RNU4ATAC SCN2A ZNF136 ENSG00000226419 ENSG00000233712
DDX27 IQGAP3 UGT2B15 ANAPC15 CLEC16A FMO4 PTPRA CC2D2B DCTN5 ZRANB2-DT UXT TMEM145 CRIP3 RNA5SP107 PLBD2 MED28 FAM220A TCF21 TMEM61 IBA57-DT SNORD27 FBXW7 COX7C ENSG00000279306 KRT18
Z98752.4 ZNF251 ENSG00000203321 ITGAE CRYGS ANKH IRAG1-AS1 TEX261 SNTG2 RAP2B AP001094.2 POLE2 AC090138.1 AC099508.1 MEMO1 SCARNA2 CNMD HSPA2-AS1 ASRGL1 MIR22HG ENSG00000272692 H1-9P MLLT1 PCYT1B DUSP28
DTWD2 DNAJC24 AL162311.3 SULF2 MSANTD4 ENSG00000283189 FHIP2B ARG2 USP44 PIGS IQCK GPN1 TRIM9 NFE2L1-DT ATP8A2 PCDHB14 UNC5C MIR6870 LURAP1L ZFHX3 CUX1 SPNS1 ENSG00000262660 RCOR1 RSRC2
ENSG00000273345 MX2 UMAD1 PPFIBP1 KMT2C AC005609.4 MGST3 DHRS12 NET1 SUMF2 MOSMO ENSG00000223813 ST3GAL6 HOXC4 RNA5SP235 RN7SL688P MIR4519 C1D DLX5 KLF4 HAPLN3 BABAM1 BSX ANKRD7 ZBED8
WAPL ST7-AS2 SDF4 ENSG00000239218 AVPI1 ZNF112 FGF12 LAMB2 CHN1 TMPRSS4 FAM221B ENSG00000263125 AC015795.1 RNVU1-31 NR2F2 Z82214.1 MRPS27 HSP90B1 GSE1-AS1 PPM1K-DT GDF3 PNMA8A LINC01776 HINT2 SMAP1
CFAP99 RNU2-2 MIR3665 CSE1L-DT AC093732.2 AC009148.1 MAGEF1 MIR4422 ENSG00000253320 INTS13 MRPL20 AC008525.2 ENSG00000257129 ZSCAN20 RNU2-17P LOC124901990 CIBAR1 HSBP1L1 NDUFS2 MCTS1 VPS53 TPRN ENSG00000259251 DONSON MYT1
SRD5A3-AS1 ZFP90 DNAJC27 SNIP1 ERF RPS23P5 WDR11-DT LINC02241 ZNF514 SUOX CENPK INCENP KCNK4 PSME1 ENSG00000201583 ADH1B DALRD3 TRIM21 TMEM208 PCDHA10 KCTD18 CDK5RAP3 GORASP1 ENSG00000145391 ACAD8
PRPF31 ENSG00000237301 SYNGAP1 YWHAEP7 AC016738.1 ENSG00000280194 B3GALT9 SMTN ENSG00000235790 GMDS EEIG1 WDR91 PHLDA1-AS1 AC026471.1 STAP2 PPP4R3A MAD1L1 ZBTB1 AHCTF1 SETD6 ABCG4 ZGRF1 ATG4A ZNF785 TNIP2
CD59 CALHM5 FAM187A BTF3L4 ENSG00000280852 ZNF426-DT GPR63 FSIP2 LCP1 EHF H2BC11 HNRNPA3 AC008641.1 LRRC7 C11orf97 STX18-AS1 MARK2 RNA5SP456 SLC18B1 CCDC107 DLG3-AS1 LIPT2-AS1 ZNF747-DT CBLL1 ZNF782
ARB2A KCNT1 ATP1A1 HDAC1 LONRF1 NMRK2 PSMD2 LOC124902923 UQCC6 SVIP ENSG00000246263 SLC28A2-AS1 TSEN54 ALG5 VIL1 LOC102724023 CSNK2B ZNF235 ZSWIM9 ASCC1 ENSG00000253379 BPHL BTD TENT5B ABLIM2
AC017100.1 GNPTG ENSG00000275674 TM7SF3 METTL2B FOXE1 AC009336.1 IKBKG SLIRP TMEM11-DT CRHR1 HINFP AC017104.3 SDHAF3 RPSAP31 KCNN3 DARS2 ENSG00000280117 CDK7 LOC101927822 ARL5A ENSG00000255145 PPFIA2-AS1 OS9 AC022511.1
ENSG00000233008 MAPK8IP2 CD247 IL12A LRRC51 ENSG00000272081 GTF2H3 DLG5 AC128709.1 NRCAM DBNL PPP5D1P THAP1 AC083880.1 HDIP1 CFAP298-TCP10L ZDHHC23 AL034548.1 ENSG00000282199 PIK3CA ZNF25-DT CLDN23 CCDC171 CPEB2 DNAJC2
